# centrosome separation (GO:0051299)

Organism: Drosophila melanogaster
Source: FlyEnrichr library GO Biological Process GeneRIF
Set type: genes linked to the term through PubMed papers that mention both

Genes (14):
Akt, alphaTub67C, asp, BubR1, cnn, ens, Grip84, MCPH1, msps, mst, mud, Ote, tacc, Topors
